Cic-Dux Sarcoma
Homo sapiens, Harmonizome dataset DisGeNET Gene-Disease Associations

Link: https://www.disgenet.org/browser/0/1/0/C3899764
Set type: disease
Association: gene-disease associations curated from genetic association studies
Measurement: genetic association by data aggregation from genome-wide association and other genetic association studies

Genes (8):
BCOR, CIC, ETV4, EWSR1, FOXO4, NFATC2, NUTM2A, SMARCA4
